# epidermal growth factor receptor activity (GO:0005006)

Organism: Mus musculus
Source: miEAA, GO Annotations indirect mature

microRNAs (9):
mmu-miR-129-5p, mmu-miR-146a-3p, mmu-miR-17-5p, mmu-miR-3088-3p, mmu-miR-30a-5p, mmu-miR-30c-5p, mmu-miR-433-3p, mmu-miR-5101, mmu-miR-7b-5p
